Organism: Caenorhabditis elegans
Source: WormEnrichr library Coexpression Predicted GO Cellular Component 2018
Set type: genes predicted for the term from their co-expression with genes already linked to it

Genes (179):
ndab-2, mrpl-22, ndus-8, ddl-3, dap-3, pas-4, nuo-4, mrpl-21, tmem-135, abcf-3, pgm-1, sir-2.2, mrps-21, elo-6, cpr-5, mrps-14, coq-5, ppgn-1, psme-3, arp-1, hpd-1, pgm-2, cri-3, mrpl-47, nduf-6,
acox-1.4, cra-1, mppb-1, elo-1, aco-2, pas-1, haf-4, etfb-1, acaa-2, mpc-2, coq-8, tpi-1, nuo-5, dhod-1, Y22D7AL.10, rpl-32, tba-4, ldp-1, haf-6, gpd-2, sod-2, ndua-12, adk-1, F54D5.7, sucl-2,
hphd-1, kat-1, ctsa-3.1, gars-1, pho-1, dars-1, asg-2, pcp-3, rps-11, daf-22, mdh-2, R151.10, ndab-1, taco-1, prmt-5, mrps-2, haf-9, pas-7, csq-1, lpd-8, elo-2, lhgd-1, rpl-27, pbs-4, C16A3.5,
pcp-2, T02G5.7, gldc-1, mrps-9, hsp-60, gas-1, mrpl-11, Y37E3.17, fce-1, F53F1.3, fitm-2, eppl-1, nep-22, rpl-22, T09A5.5, F30F8.9, spg-7, atad-3, nduv-2, mrpl-10, erfa-1, nduf-9, R07E3.1, lpd-5, pdhb-1,
nmrk-1, daf-31, amt-4, mrps-26, timm-17B.1, vars-1, mrpl-19, mdh-1, mpc-1, cct-6, timm-23, mrpl-41, mrpl-45, etfa-1, tin-44, moma-1, Y48G10A.1, cps-6, fecl-1, rhr-1, R31.2, dhs-3, bckd-1B, mrpl-46, cyn-1,
mars-1, gcst-1, gta-1, mrps-12, R102.4, cct-2, natb-1, wah-1, C45E5.1, F46B6.6, pdhk-2, K02D10.1, gmps-1, ech-5, ndub-3, ech-7, mrps-15, C34C12.8, R119.3, pas-2, got-1.2, mrpl-49, nuo-6, exc-15, phb-2,
iars-2, vha-6, mppa-1, mrpl-16, cox-15, anmt-2, mrps-18B, fars-1, gfm-1, C05C10.3, pgk-1, mrps-22, pdxk-1, ucr-1, nuo-2, mrps-35, got-2.2, oxa-1, tufm-2, mtrf-1L, har-1, F32H5.1, atn-1, mtss-1, tufm-1,
mrpl-2, ivd-1, mrpl-38, eif-3.H

Set: mitochondrion (GO:0005739)
